Relations of Homo sapiens RAB37 in MSigDB transcription factor motif sets, through Pathway Commons

RAB37 has its expression controlled by JUN; NR3C1; PGR; STAT5A.